Colon Diverticulum
Rattus norvegicus, Rat Genome Database disease ontology annotations

A pouch or sac opening from the COLON.

Identifier: DOID:9006657
Synonyms: colon diverticula; Colonic Diverticula; colonic diverticulum
Parent terms: is a Diverticulum
Evidence codes: ISO sequence orthology

Genes annotated directly (2):
- Col1a1 (collagen type I alpha 1 chain): ISO from ClinVar PMID:25741868
- Col1a2 (collagen type I alpha 2 chain): ISO from ClinVar PMID:25741868
